Organism: Gallus gallus
Source: Gene Ontology annotations
Aspect: cellular component
Evidence codes: IEA electronic annotation

Genes annotated directly (1):
- MKLN1 (muskelin 1): is active in, IEA

GO term: postsynaptic specialization membrane of symmetric synapse
The membrane component of the postsynaptic specialization of a symmetric synapse. This is the region of the postsynaptic membrane in which the population of neurotransmitter receptors involved in synaptic transmission are concentrated.
Identifier: GO:0099164
Parent terms: is a postsynaptic specialization membrane; part of postsynaptic specialization of symmetric synapse
